Relations of Homo sapiens FPGS in MSigDB transcription factor motif sets, through Pathway Commons

FPGS has its expression controlled by ETS2; MYC.